negative regulation of cardiocyte differentiation
Mus musculus, Gene Ontology annotations

Any process that stops, prevents or reduces the frequency, rate or extent of cardiocyte differentiation.

Identifier: GO:1905208
Synonyms: down regulation of cardiac cell differentiation; down regulation of cardiocyte differentiation; down regulation of heart cell differentiation; down-regulation of cardiac cell differentiation; down-regulation of cardiocyte differentiation; down-regulation of heart cell differentiation
Parent terms: is a negative regulation of cell differentiation; is a negative regulation of multicellular organismal process; is a regulation of cardiocyte differentiation
Regulates: negatively regulates cardiocyte differentiation
Child terms with annotated genes: negative regulation of cardioblast differentiation (1); negative regulation of cardiac vascular smooth muscle cell differentiation (1); negative regulation of cardiac muscle cell differentiation (9)
Aspect: biological process
Evidence codes: IEA electronic annotation; ISO sequence orthology

Genes annotated directly (1):
- Egfr (epidermal growth factor receptor): involved in, IEA; ISO

Further genes annotated to more specific terms (11):
Bmp2 Ccnd2 Dkk1 Dll1 Frs2 Fzd7 Hdac3 Hey2 Prickle1 Smad4 Sox6
